PMC11867963-Table1.xlsx-Sheet1-CEBPA-DT_CEBPA
Homo sapiens, Harmonizome dataset Rummagene Transcription Factor Associations 2026

Study: PMC11867963
Set type: transcription factor
Association: gene-transcription factor associations from automated text-mining of biomedical literature
Measurement: association by text-mining

Genes (18):
IL12A, TGFBI, ST3GAL4, NEMP1, ITGAL, VWA2, SOX9, TCF19, TACC3, SIRT2, TNFAIP2, CCR8, CDKN1A, SLC31A2, SERPINE1, RPS28, SYNPO, TIPARP
